Organism: Saccharomyces cerevisiae S288C
Source: Saccharomyces Genome Database phenotype annotations

Genes whose perturbation gives this phenotype (1):
- GAS1 (1,3-beta-glucanosyltransferase GAS1): unspecified, classical genetics, enhanced acid tolerance PMID:40015526

Phenotype: resistance to chemicals: increased (pimelic acid)
Parent terms: is a resistance to chemicals: increased
